Congenital isolated ACTH deficiency ORPHA:199296
Homo sapiens, Enrichr library Orphanet Augmented 2021

Set type: genes associated with a disease
Resource: http://www.orphadata.org/

Genes (101):
- AC093162
- AD000671
- ADAM8 (ADAM metallopeptidase domain 8)
- ADCY7 (adenylate cyclase 7)
- ADGRE5 (adhesion G protein-coupled receptor E5)
- ADPGK (ADP dependent glucokinase)
- AGER (advanced glycosylation end-product specific receptor)
- ANXA2R (annexin A2 receptor)
- AP000347
- APOBEC3F (apolipoprotein B mRNA editing enzyme catalytic subunit 3F)
- ARHGAP30 (Rho GTPase activating protein 30)
- ARHGAP45 (Rho GTPase activating protein 45)
- ARHGEF1 (Rho guanine nucleotide exchange factor 1)
- ARPC1B (actin related protein 2/3 complex subunit 1B)
- ARPC2 (actin related protein 2/3 complex subunit 2)
- BTN3A1 (butyrophilin subfamily 3 member A1)
- C1orf162 (chromosome 1 open reading frame 162)
- CASP8 (caspase 8)
- CD37 (CD37 molecule)
- CKLF (chemokine like factor)
- CLEC4A (C-type lectin domain family 4 member A)
- CMTM7 (CKLF like MARVEL transmembrane domain containing 7)
- CRTC2 (CREB regulated transcription coactivator 2)
- CSK (C-terminal Src kinase)
- CTRL (chymotrypsin like)
- CXorf65 (chromosome X open reading frame 65)
- CYBC1 (cytochrome b-245 chaperone 1)
- DEF6 (DEF6 guanine nucleotide exchange factor)
- DOK1 (docking protein 1)
- DPEP2 (dipeptidase 2)
- ELF4 (E74 like ETS transcription factor 4)
- EMP3 (epithelial membrane protein 3 (MAM blood group))
- FAM209A (family with sequence similarity 209 member A)
- FCMR (Fc mu receptor)
- FERMT3 (FERM domain containing kindlin 3)
- FLT3LG (fms related receptor tyrosine kinase 3 ligand)
- FXYD5 (FXYD domain containing ion transport regulator 5)
- GMIP (GEM interacting protein)
- GPR132 (G protein-coupled receptor 132)
- GPSM3 (G protein signaling modulator 3)
- HCG4P11 (HLA complex group 4 pseudogene 11)
- HCST (hematopoietic cell signal transducer)
- ICAM3 (intercellular adhesion molecule 3)
- IFNAR2 (interferon alpha and beta receptor subunit 2)
- IGFLR1 (IGF like family receptor 1)
- IKBKE (inhibitor of nuclear factor kappa B kinase subunit epsilon)
- IL10RB (interleukin 10 receptor subunit beta)
- IL17RA (interleukin 17 receptor A)
- IL2RG (interleukin 2 receptor subunit gamma)
- IRAK4 (interleukin 1 receptor associated kinase 4)
- ITGB7 (integrin subunit beta 7)
- LPXN (leupaxin)
- LTB4R (leukotriene B4 receptor)
- MAN2B1 (mannosidase alpha class 2B member 1)
- MOB3A (MOB kinase activator 3A)
- MSL3 (MSL complex subunit 3)
- MYD88 (MYD88 innate immune signal transduction adaptor)
- NCF1 (neutrophil cytosolic factor 1)
- NCF1B (neutrophil cytosolic factor 1B (pseudogene))
- NCF1C (neutrophil cytosolic factor 1C (pseudogene))
- NECAP2 (NECAP endocytosis associated 2)
- NFKB2 (nuclear factor kappa B subunit 2)
- NFKBID (NFKB inhibitor delta)
- NLRC5 (NLR family CARD domain containing 5)
- NMI (N-myc and STAT interactor)
- NOD1 (nucleotide binding oligomerization domain containing 1)
- ORAI1 (ORAI calcium release-activated calcium modulator 1)
- PATL2 (PAT1 homolog 2)
- PIK3CD (phosphatidylinositol-4,5-bisphosphate 3-kinase catalytic subunit delta)
- PILRA (paired immunoglobin like type 2 receptor alpha)
- PPM1M (protein phosphatase, Mg2+/Mn2+ dependent 1M)
- PPP1R18 (protein phosphatase 1 regulatory subunit 18)
- PRKD2 (protein kinase D2)
- PRR14 (proline rich 14)
- PTGES3P1 (prostaglandin E synthase 3 pseudogene 1)
- RAC2 (Rac family small GTPase 2)
- RASSF1 (Ras association domain family member 1)
- RELA (RELA proto-oncogene, NF-kB subunit)
- RELB (RELB proto-oncogene, NF-kB subunit)
- RGS10 (regulator of G protein signaling 10)
- RGS19 (regulator of G protein signaling 19)
- RHOG (ras homolog family member G)
- RUNX3 (RUNX family transcription factor 3)
- S1PR4 (sphingosine-1-phosphate receptor 4)
- SAP25 (Sin3A associated protein 25)
- SELPLG (selectin P ligand)
- SHKBP1 (SH3KBP1 binding protein 1)
- SIPA1 (signal-induced proliferation-associated 1)
- SIRT7 (sirtuin 7)
- SP110 (SP110 nuclear body protein)
- SP140L (SP140 like nuclear body protein)
- SPMIP4 (sperm microtubule inner protein 4)
- STK10 (serine/threonine kinase 10)
- TBX19 (T-box transcription factor 19)
- TCIRG1 (T cell immune regulator 1, ATPase H+ transporting V0 subunit a3)
- TGFB1 (transforming growth factor beta 1)
- TNF (tumor necrosis factor)
- TRADD (TNFRSF1A associated via death domain)
- TRIM21 (tripartite motif containing 21)
- TYK2 (tyrosine kinase 2)
- WAS (WASP actin nucleation promoting factor)
